retinitis pigmentosa 18
Xenopus laevis, Alliance of Genome Resources disease annotations

A retinitis pigmentosa that has material basis in mutation in the PRPF3 gene on chromosome 1q21.

Identifier: DOID:0110356
Synonyms: PRPF3-related condition; PRPF3-RELATED DISORDERS; RP18
Parent terms: is a autosomal dominant disease; is a retinitis pigmentosa
Evidence codes: IEA electronic annotation

Associated genes (1):
- prpf3.S (pre-mRNA processing factor 3 S homeolog): implicated via orthology, IEA based on PRPF3 (Hsa)
